Organism: Homo sapiens
Source: Rat Genome Database disease ontology annotations
Evidence codes: IAGP association of genotype and phenotype

Genes annotated directly (1):
- AP3D1 (adaptor related protein complex 3 subunit delta 1): IAGP from ClinVar; IAGP from OMIM; IAGP from ClinVar PMID:17576681; 2 more

Disease: Hermansky-Pudlak syndrome 10
A Hermansky-Pudlak syndrome characterized by infantile onset of immunodeficiency, oculocutaneous albinism, and severe neurologic impairment, including severely delayed global development and intractable seizures that has material basis in homozygous mutation in the AP3D1 gene on chromosome 19p13.
Identifier: DOID:0061300
Synonyms: AP3D1-RELATED CONDITION; HPS10
Parent terms: is a Hermansky-Pudlak syndrome
